Organism: Macaca mulatta
Source: Gene Ontology annotations
Aspect: biological process
Evidence codes: IEA electronic annotation

Genes annotated directly (2):
- BAG6 (BAG cochaperone 6): involved in, IEA
- VCP (valosin containing protein): involved in, IEA

GO term: endoplasmic reticulum stress-induced pre-emptive quality control
The response to endoplasimic reticulum stress in which nascent proteins are degraded by attenuation of their translocation into the ER followed by rerouting to the cytosol without cleavage of the signal peptide, and subsequent degradation by the proteasome.
Identifier: GO:0061857
Synonyms: ER pQC; ER stress-indiced pre-emptive quality control
Parent terms: is a response to endoplasmic reticulum stress
